Natolone
Homo sapiens, DSigDB

Evidence: text mining of abstracts

Genes named with it (18):
- SULT2A1 (sulfotransferase family 2A member 1): PMID 20654001, 21463656, 21184804, 21945799, 20541012
- SLC6A3 (solute carrier family 6 member 3): PMID 22634062, 21457224, 23240026, 23240026, 23240026, 21756978
- CYP11A1 (cytochrome P450 family 11 subfamily A member 1): PMID 21050853, 20531483, 23639404, 22940207, 24760842, 21051590
- AKR1B1 (aldo-keto reductase family 1 member B): PMID 21243537, 24793566, 21526428, 20214916, 20417210, 21636783
- TRPM3 (transient receptor potential cation channel subfamily M member 3): PMID 22000496, 20735426, 20360246, 20525329, 24251620, 21198543
- POMC (proopiomelanocortin): PMID 23955365, 23955365, 20633208, 24913572, 21466817, 19851032
- CYP17A1 (cytochrome P450 family 17 subfamily A member 1): PMID 23639404, 22285649, 24160919, 22024430, 23620596, 23620596
- CYGB (cytoglobin): PMID 21388459, 21050853, 23639404, 24760842, 23769709, 22800812
- RNASEH2A (ribonuclease H2 subunit A): PMID 24895737, 24895737, 21948387, 21948387, 21948387
- STAR (steroidogenic acute regulatory protein): PMID 23330251, 22634420, 21642635, 21712084, 22923735, 21164259
- TRAPPC9 (trafficking protein particle complex subunit 9): PMID 22204481, 22348616, 22986075, 22986075, 22348617, 21623958
- HSD3B1 (hydroxy-delta-5-steroid dehydrogenase, 3 beta- and steroid delta-isomerase 1): PMID 23948739, 24372086, 21918127, 21427060, 20086173, 24085821
- CYP2B6 (cytochrome P450 family 2 subfamily B member 6): PMID 21159775, 23671259, 24160919, 24595982, 23365120, 20595043
- SLC25A20 (solute carrier family 25 member 20): PMID 20920532, 23228522, 21871738, 19878209, 24895737, 21108630
- CYP2C8 (cytochrome P450 family 2 subfamily C member 8): PMID 24576399, 22483799, 21918127, 21427060, 21427060, 23208609
- INS (insulin): PMID 20360246, 21257751, 20144211, 21198543, 20337700
- DECR1 (2,4-dienoyl-CoA reductase 1): PMID 20522127, 21526428, 22214983, 21558439, 24299954
- NPDC1 (neural proliferation, differentiation and control 1): PMID 24320143, 23103204, 19965586, 19965586, 21094146
